Organism: Homo sapiens
Source: HGNC gene groups

Members (5):
SPIN4, SPIN2A, SPIN3, SPIN1, SPIN2B

Gene group: Spindlin family (SPIN)
References: PMID:29061846.
Identifier: HGNC group 1089
